microRNA set: response to vitamin B1
Species: Homo sapiens
Database: miEAA, miRPathDB GO Biological process mature

microRNAs (1):
hsa-miR-4272
